vegetative growth: decreased rate (manganese(2+))
Saccharomyces cerevisiae S288C, Saccharomyces Genome Database phenotype annotations

Parent terms: is a vegetative growth: decreased rate

Genes whose perturbation gives this phenotype (1):
- HIP1 (histidine permease): unspecified, classical genetics, increased growth on both solid and liquid YPD supplemented with Mn2+ PMID:9790586
